Organism: Mus musculus
Source: DoRothEA, low-confidence levels D and E
Confidence scale: A (highest, curated) to E (lowest, predicted from motifs or co-expression)

Confidence E, positive mode of regulation (484):
Flg2 Hey2 Tmc1 Ifna5 Sema3d Or5h26 Klf7 Ddx60 Chtop Clcnka Arpp21 Thoc2 C1qtnf9 Ctnnb1 Bbs2 Serpinb9d Map3k7 Ptprc Or8g20 Cldn16 Kmt2e Rsf1 Rnf20 Cdh6 Gspt2
Rbmy Clec2i Mlf2 Slc35b4 Il6st Sox5 Or8g30 Rab3d Itgav Or8a1 Cers5 Slain1 Or5p78 Ifna4 Slc16a2 Frem2 Nf1 Or5p6 Mmp3 Or5p60 Lmo1 Nrxn1 Bbs1 Or5as1 Prkag1
Ddx42 Ppp1r12a Klhl12 Chd7 Cfi Or5h19 Serpinb9h Tacc2 Csnk1a1 Sox4 Usp34 Cnpy4 Lrfn5 Slc35g1 Egflam Ifna16 Clec2g Kctd3 Scn1a Gnat3 Cdh20 Slc13a3 Or5t5 Or5l13 Tmcc1
Or5p73 Try4 Or5p59 Fam43b Serpinb9g Or5p79 Chrnb4 Cstf3 Pabpc1l Cabyr Wdr35 Ppef2 Rgs12 Mlxip Nadk2 Ifna7 Scaf4 Ikzf3 Slc25a25 Armcx5 Krt71 Ppp6r3 Acad10 Nop14 Sec63
Ifna11 Mcm7 Or8u8 Or5p81 Dip2c Ptprr Gbe1 Itgb3 Dedd Serpinb9f Cdc25b Slco1b2 Ifna14 Ubr2 Msi2 Ifna13 Pot1a Efcab14 Rif1 Gpr176 Npy5r Pde4b Itga5 Ovol1 Tmprss15
Tfip11 Trmt2b Ide Hlf Arhgap32 Hnf4g Dhx15 Vps13a Myc Ido2 Serpinb9b Or5p63 Or8g23 Pot1b Lyg2 Snx16 Clint1 Or1b1 Or5p68 Pygm Eid3 Jazf1 Pcdhga3 Supt3 Acsl5
Ugt8a Or5p69 Acot1 Clec2e Acer2 Cer1 Klhl34 Sugp1 Bcorl1 Nup98 Tmem255a Or5p76 Fryl Adgrl2 Nav2 Or13a1 Ubac2 Mei1 Nt5c3 Whrn Mmp8 Vtcn1 Mical3 Uxs1 Or5p70
Or8g21 Prune2 Ccdc81 Pbx3 Clcnkb Noxo1 Nkx6-3 Npas4 Prss3 Uqcrb Erbb4 Trafd1 Itgb1 Ltbp4 Rln1 Zg16 Selp Marchf9 Cep120 Tirap Bub1 Cul2 Dst Tnip3 Ddx11
Chrdl2 Svil Or8g32 Lims1 Clec2d Stpg1 Crebzf Dnm3 Slc12a8 Or8g34 Diaph3 Anp32e Or5p61 Eif2ak4 Brcc3 Naif1 Lgals12 Tmem263 Atp1a1 Rbm33 Fkbp2 Dnajc16 Or5p51 Lnx1 Itga6
Myo3a Ppp2r5e Gfral Catsperb Or5t9 Enox2 Zfp365 Trim58 Rundc3b Ifna6 Fat3 Fzd6 Gnas Suclg1 Fnbp4 Ampd2 Rabgap1l Nrg4 Ifna2 Jade3 Rfxank Col14a1 Nsd1 Fcer2a Rad1
Mknk1 Zfp64 Acad9 Col5a2 Clta Gorab Rapgef6 Rnf149 Prkch Tmem247 Abcb5 Trappc13 Hsd11b1 Ift70b Tbc1d4 Gns Tnfrsf9 Camk4 Or5p64 Or5p62 Morf4l2 Or8g22 Gpr137 Btbd7 Rbl2
Ugt2a1 Ncoa3 Sema5b Smap2 Ccnb3 Pcdhga7 Slitrk1 Rbsn Arid3b Sdr9c7 Try5 Lipc Ryr2 Or8g17 Or8a1b Ccdc14 Sgcg Agmo Ppef1 Cdkal1 Spmip8 C1s2 Or5p58 Tspan33 Map4k5
Ift70a2 Larp4 Acad12 Ankhd1 Nlgn2 Fezf2 Ehbp1 Umodl1 Hectd1 Cga Slc18b1 Gnl3 Or5l14 Hexim2 Serpinb9 Nhlrc4 A830018L16Rik Thtpa D16Ertd472e Mideas Fabp6 Snap91 Unkl Uty Paqr3
Ift70a1 Gfi1 Nemf Try10 Lcmt1 C1s1 Slc12a6 Or52i2 Lmntd1 Rasgrf1 Eda Tnrc6a Pigq Smyd3 Foxp2 Rbmxl2 Depdc1a Rp1l1 Riox2 Ipcef1 Cep128 Mmp10 Lix1 Mast4 Dse
Pcdhb19 Garnl3 Palld Dock7 Senp2 Pds5b Ubr3 Ifnab Rcc2 Qtrt2 Rcan1 Serpinb9e Gprc5c Map7d1 Defb13 Sema6d Or5p67 Papolg Calcrl Pdhb Tmem126a Tceanc Slc7a3 Or5t17 Rbm34
Acot2 Fads1 Prpsap2 Ugp2 Or5h25 Tex38 Ghr Gemin8 Adamts3 Glo1 Nck1 Dennd5a Kcnip2 Or8g28 Or5p50 Tafa1 Prkg1 Phf20l1 Rbbp8 Sp8 Mfn1 Or5h17 Or5h23 Sec23b Rgs6
Plau Tmem165 Larp1b Parvb BC016579 Usp30 Pdpr Scn11a Ifna15 Plxna4 Or5p72 Csrp3 Plag1 Taok3 Or5h22 Ifna9 Naxd Stap1 Ifna1 Ppfia2 Zfp280b Slc15a5 Myocd Cpsf4l Esrrg
Mdga2 Kif3a Dhx32 Acot3 Maskbp3 Clec2h Cyp8b1 Tra2a Crnn Or8g18 Atp6ap2 Ect2l Utrn Ufm1 Gphr Nr0b2 Dipk1b Krt28 Eny2 Fmn2 Gapdhs Nfe2l1 Glyatl3 Agpat5 Pou2f1
Slc10a6 Asb10 Edrf1 Acot5 Ogdhl Frg2f1 Or8g27 Prss1 Elmod1 Synpo2l Mrpl38 Cped1 Or8g26 Dhx9 Rc3h2 Btbd3 Fgd3 Or8g19 Plekhs1 Ifna12 Hrh2 Adipor1 Prss2 Krtap5-2 Thra
Slc1a6 Or13c9 Ddost Meis2 Or5h18 Tnfsf15 Or5p66 Serpinb9c Taf6

Transcription factor: Hoxd3 (homeobox D3)
